# spermidine metabolic process

Organism: Bos taurus
Source: Gene Ontology annotations
Aspect: biological process
Evidence codes: IBA biological aspect of ancestor; IEA electronic annotation

The chemical reactions and pathways involving spermidine, N-(3-aminopropyl)-1,4-diaminobutane.

Genes annotated directly (1):
- DHPS (deoxyhypusine synthase): involved in, IBA; IEA

Further genes annotated to more specific terms (3):
AMD1, PAOX, SRM

Identifier: GO:0008216
Synonyms: spermidine metabolism
Parent terms: is a polyamine metabolic process
Child terms with annotated genes: spermidine biosynthetic process (2); spermidine catabolic process (1)
